# transferrin receptor activity

Organism: Bos taurus
Source: Gene Ontology annotations
Aspect: molecular function
Evidence codes: IEA electronic annotation

Combining selectively with transferrin, and delivering transferrin into the cell via endocytosis. Transferrin is a major iron carrier protein in vertebrates.

Genes annotated directly (2):
- TFR2 (transferrin receptor 2): enables, IEA
- TFRC (transferrin receptor): enables, IEA

Identifier: GO:0004998
Parent terms: is a cargo receptor activity
